pyridoxal biosynthetic process
Candida parapsilosis CDC317, Gene Ontology annotations

The chemical reactions and pathways resulting in the formation of 3-hydroxy-5-(hydroxymethyl)-2-methyl-4-pyridinecarboxaldehyde, one of the vitamin B6 compounds.

Identifier: GO:0042821
Synonyms: pyridoxal anabolism; pyridoxal biosynthesis; pyridoxal formation; pyridoxal synthesis
Parent terms: is a pyridoxal metabolic process; is a vitamin B6 biosynthetic process; is a aldehyde biosynthetic process
Aspect: biological process
Evidence codes: IEA electronic annotation

Genes annotated directly (1):
- CPAR2_701460 (pyridoxine 4-dehydrogenase): acts upstream of or within, IEA
